Set: Fetal Development-L2-Cerebrum-Oligodendrocytes
Species: Homo sapiens
Database: Enrichr library Azimuth 2023
Set type: marker genes of a cell type
Resource: https://azimuth.hubmapconsortium.org/

Genes (9):
- DSCAM (DS cell adhesion molecule)
- PTPRZ1 (protein tyrosine phosphatase receptor type Z1)
- NRXN1 (neurexin 1)
- KCND2 (potassium voltage-gated channel subfamily D member 2)
- CSMD1 (CUB and Sushi multiple domains 1)
- ZBTB20 (zinc finger and BTB domain containing 20)
- AC007682.1
- KCTD16 (potassium channel tetramerization domain containing 16)
- LHFPL3 (LHFPL tetraspan subfamily member 3)
